Unilateral cleft lip
Homo sapiens, DisGeNET, all sources

UMLS: C0392006
Class: Congenital Abnormality

Score 0.1 to 0.3 (6):
- SMAD4 (SMAD family member 4)
- TBX2 (T-box transcription factor 2)
- SUMO1 (small ubiquitin like modifier 1)
- TAPT1 (transmembrane anterior posterior transformation 1)
- HYLS1 (HYLS1 centriolar and ciliogenesis associated)
- KIF7 (kinesin family member 7)

Score below 0.1, mostly text-mined (8):
- PART1 (prostate androgen-regulated transcript 1)
- CALML3 (calmodulin like 3)
- CSRP3 (cysteine and glycine rich protein 3)
- COTL1 (coactosin like F-actin binding protein 1)
- MSX1 (msh homeobox 1)
- SPINK1 (serine peptidase inhibitor Kazal type 1)
- TNKS (tankyrase)
- TNKS2 (tankyrase 2)
